familial hyperinsulinemic hypoglycemia 1
Rattus norvegicus, Alliance of Genome Resources disease annotations

A hyperinsulinemic hypoglycemia characterized by autosomal recessive inheritance of hyperinsulinemic hypoglycemia that is resistant to diazoxide treatment that has material basis in mutation in the ABCC8 gene on chromosome 11p15.

Identifier: DOID:0070219
Synonyms: CONGENITAL ISOLATED HYPERINSULINISM; HHF1; HYPERINSULINEMIC HYPOGLYCEMIA DUE TO FOCAL ADENOMATOUS HYPERPLASIA; HYPERINSULINISM, CONGENITAL; HYPERINSULINISM, FAMILIAL, WITH PANCREATIC NESIDIOBLASTOSIS
Parent terms: is a autosomal dominant disease; is a autosomal recessive disease; is a hyperinsulinemic hypoglycemia
Evidence codes: IEA electronic annotation

Associated genes (1):
- Abcc8 (ATP binding cassette subfamily C member 8): implicated via orthology, IEA based on ABCC8 (Hsa), Abcc8 (Mmu)
